Zbtb16
Mus musculus, miEAA, TransmiR Transcription factors precursor

microRNAs (90):
- mmu-mir-6971
- mmu-mir-6970
- mmu-mir-5617
- mmu-mir-1894
- mmu-mir-7668
- mmu-mir-7082
- mmu-mir-6371
- mmu-mir-7674
- mmu-mir-8102
- mmu-mir-3101
- mmu-mir-6907
- mmu-mir-7036b
- mmu-mir-7081
- mmu-mir-6900
- mmu-mir-5621
- mmu-mir-1198
- mmu-mir-7650
- mmu-mir-12191
- mmu-mir-5113
- mmu-mir-6976
- mmu-mir-12185
- mmu-mir-7a-1
- mmu-mir-12193
- mmu-mir-22
- mmu-let-7f-2
- mmu-mir-7237
- mmu-mir-7648
- mmu-mir-761
- mmu-mir-6910
- mmu-mir-707
- mmu-mir-6960
- mmu-mir-6403
- mmu-mir-6988
- mmu-mir-3084-1
- mmu-mir-3618
- mmu-mir-709
- mmu-mir-30c-1
- mmu-mir-210
- mmu-mir-5134
- mmu-mir-719
- mmu-mir-6402
- mmu-mir-6913
- mmu-mir-339
- mmu-mir-3077
- mmu-mir-7008
- mmu-mir-5104b
- mmu-mir-3473e
- mmu-mir-8108
- mmu-mir-6418
- mmu-mir-5133
- mmu-mir-7038
- mmu-mir-6943
- mmu-mir-3104
- mmu-mir-3473d
- mmu-mir-7052
- mmu-mir-103-2
- mmu-mir-872
- mmu-mir-6992
- mmu-mir-1982
- mmu-mir-6955
- mmu-mir-1938
- mmu-mir-101b
- mmu-mir-7020
- mmu-mir-3572
- mmu-mir-6979
- mmu-mir-33
- mmu-mir-7017
- mmu-mir-1306
- mmu-mir-935
- mmu-mir-7048
- mmu-mir-128-1
- mmu-mir-7036a
- mmu-mir-5615-1
- mmu-mir-677
- mmu-mir-30e
- mmu-mir-1291
- mmu-mir-3069
- mmu-mir-3113
- mmu-mir-7073
- mmu-mir-148b
- mmu-mir-706
- mmu-mir-301a
- mmu-mir-98
- mmu-mir-6236
- mmu-mir-6965
- mmu-mir-101c
- mmu-mir-7000
- mmu-mir-5623
- mmu-mir-7067
- mmu-mir-6986
